L-glutamate biosynthetic process
Gallus gallus, Gene Ontology annotations

The chemical reactions and pathways resulting in the formation of L-glutamate, the L enantiomer anion of 2-aminopentanedioic acid.

Identifier: GO:0097054
Synonyms: L-glutamate anabolism; L-glutamate biosynthesis; L-glutamate formation; L-glutamate synthesis
Parent terms: is a glutamate metabolic process; is a glutamate family amino acid biosynthetic process; is a dicarboxylic acid biosynthetic process
Aspect: biological process
Evidence codes: IEA electronic annotation

Genes annotated directly (2):
- FOLH1 (folate hydrolase 1): involved in, IEA
- GLS2 (glutaminase 2): involved in, IEA
